Organism: Homo sapiens
Source: Gene Ontology annotations
Aspect: biological process
Evidence codes: IEA electronic annotation; ISS sequence or structural similarity

Genes annotated directly (2):
- ALOX15 (arachidonate 15-lipoxygenase): involved in, ISS; IEA
- SAMSN1 (SAM domain, SH3 domain and nuclear localization signals 1): involved in, ISS; IEA

Further genes annotated to more specific terms (63):
- PDCD1 (programmed cell death 1)
- C4BPA (complement component 4 binding protein alpha)
- AHR (aryl hydrocarbon receptor)
- KLRD1 (killer cell lectin like receptor D1)
- ZC3H12A (zinc finger CCCH-type containing 12A)
- CD80 (CD80 molecule)
- HAVCR2 (hepatitis A virus cellular receptor 2)
- IL33 (interleukin 33)
- RC3H1 (ring finger and CCCH-type domains 1)
- JAK3 (Janus kinase 3)
- USP5 (ubiquitin specific peptidase 5)
- BTLA (B and T lymphocyte associated)
- ARG1 (arginase 1)
- TNFRSF14 (TNF receptor superfamily member 14)
- STAT5A (signal transducer and activator of transcription 5A)
- FCGR2B (Fc gamma receptor IIb)
- CD69 (CD69 molecule)
- XCL1 (X-C motif chemokine ligand 1)
- LILRB1 (leukocyte immunoglobulin like receptor B1)
- LOXL3 (lysyl oxidase like 3)
- IL12RB2 (interleukin 12 receptor subunit beta 2)
- LGALS1 (galectin 1)
- IL18BP (interleukin 18 binding protein)
- HLA-G (major histocompatibility complex, class I, G)
- CD274 (CD274 molecule)
- FOXP3 (forkhead box P3)
- SLAMF1 (signaling lymphocytic activation molecule family member 1)
- HLA-F (major histocompatibility complex, class I, F)
- CD160 (CD160 molecule)
- IL33R (interleukin 33 receptor)
- CR1 (complement C3b/C4b receptor 1 (Knops blood group))
- TBX21 (T-box transcription factor 21)
- PARP3 (poly(ADP-ribose) polymerase family member 3)
- MAPK3 (mitogen-activated protein kinase 3)
- SUSD4 (sushi domain containing 4)
- CD46 (CD46 molecule)
- ASCL2 (achaete-scute family bHLH transcription factor 2)
- IL6ST (interleukin 6 cytokine family signal transducer)
- IL12A (interleukin 12A)
- FOXJ1 (forkhead box J1)
- HFE (homeostatic iron regulator)
- IFNB1 (interferon beta 1)
- C4BPB (complement component 4 binding protein beta)
- EBI3 (Epstein-Barr virus induced 3)
- IL27RA (interleukin 27 receptor subunit alpha)
- CEACAM1 (CEA cell adhesion molecule 1)
- IFNA2 (interferon alpha 2)
- SMAD7 (SMAD family member 7)
- UFL1 (UFM1 specific ligase 1)
- LGALS9 (galectin 9)
- CR2 (complement C3d receptor 2)
- PTPRC (protein tyrosine phosphatase receptor type C)
- KLRC1 (killer cell lectin like receptor C1)
- NCKAP1L (NCK associated protein 1 like)
- IL18 (interleukin 18)
- TNFSF18 (TNF superfamily member 18)
- LILRB4 (leukocyte immunoglobulin like receptor B4)
- CR1L (complement C3b/C4b receptor 1 like)
- IL4I1 (interleukin 4 induced 1)
- TNFSF4 (TNF superfamily member 4)
- LAG3 (lymphocyte activating 3)
- RC3H2 (ring finger and CCCH-type domains 2)
- IL2 (interleukin 2)

GO term: negative regulation of adaptive immune response
Any process that stops, prevents, or reduces the frequency, rate, or extent of an adaptive immune response.
Identifier: GO:0002820
Synonyms: down regulation of adaptive immune response; down-regulation of adaptive immune response; downregulation of adaptive immune response
Parent terms: is a regulation of adaptive immune response; is a negative regulation of immune response
Regulates: negatively regulates adaptive immune response
Child terms with annotated genes: negative regulation of adaptive immune response based on somatic recombination of immune receptors built from immunoglobulin superfamily domains (62); negative regulation of adaptive immune memory response (2)
